Gene set: Ibrutinib_Ramos (RA 1)
Species: Homo sapiens
Database: Harmonizome dataset LINCS Kinativ Kinase Inhibitor Bioactivity Profiles
Set type: chemical bioactivity profile
Association: kinase-chemical bioactivity profile associations by percent inhibition of kinase by small molecule in cell line
Measurement: chemical bioactivity

Positive association (1):
- BTK (Bruton tyrosine kinase)

Negative association (8):
ATR, TBK1, STK10, ROCK1, ROCK2, CDK8, PIK3CD, JAK1
